GO term: thrombopoietin-mediated signaling pathway
Species: Rattus norvegicus
Database: Gene Ontology annotations
Description: The series of molecular signals initiated by thrombopoietin binding to its receptor on the surface of a target cell, and ending with the regulation of a downstream cellular process, e.g. transcription.
Identifier: GO:0038163
Synonyms: THPO signaling pathway; THPO/MPL signaling pathway; thrombopoietin receptor signaling pathway
Parent terms: is a chemokine-mediated signaling pathway
Aspect: biological process
Evidence codes: IBA biological aspect of ancestor; IEA electronic annotation; ISO sequence orthology; ISS sequence or structural similarity

Genes annotated directly (7):
- Thpol1 (thrombopoietin like 1): involved in, IEA; ISS; IBA; ISO
- Rbm15 (RNA binding motif protein 15): involved in, IEA; ISO
- Mpl (MPL proto-oncogene, thrombopoietin receptor): involved in, IBA; IEA; ISO
- Stat5a (signal transducer and activator of transcription 5A): involved in, ISO
- Jak2 (Janus kinase 2): involved in, IEA; ISO
- Cib1 (calcium and integrin binding 1): involved in, ISS; ISO
- Sh2b3 (SH2B adaptor protein 3): acts upstream of negative effect, ISO | acts upstream of or within negative effect, ISO | involved in, ISO
